PD179822
Homo sapiens, Probes & Drugs

Targets (16):
- GABRA1 (gamma-aminobutyric acid type A receptor subunit alpha1): biochemical pActivity 6.38
- GABRA2 (gamma-aminobutyric acid type A receptor subunit alpha2): biochemical pActivity 6.38
- GABRA3 (gamma-aminobutyric acid type A receptor subunit alpha3): biochemical pActivity 6.38
- GABRA4 (gamma-aminobutyric acid type A receptor subunit alpha4): biochemical pActivity 6.38
- GABRA5 (gamma-aminobutyric acid type A receptor subunit alpha5): biochemical pActivity 6.38
- GABRA6 (gamma-aminobutyric acid type A receptor subunit alpha6): biochemical pActivity 6.38
- GABRB1 (gamma-aminobutyric acid type A receptor subunit beta1): biochemical pActivity 6.38
- GABRB2 (gamma-aminobutyric acid type A receptor subunit beta2): biochemical pActivity 6.38
- GABRB3 (gamma-aminobutyric acid type A receptor subunit beta3): biochemical pActivity 6.38
- GABRD (gamma-aminobutyric acid type A receptor subunit delta): biochemical pActivity 6.38
- GABRE (gamma-aminobutyric acid type A receptor subunit epsilon): biochemical pActivity 6.38
- GABRG1 (gamma-aminobutyric acid type A receptor subunit gamma1): biochemical pActivity 6.38
- GABRG2 (gamma-aminobutyric acid type A receptor subunit gamma2): biochemical pActivity 6.38
- GABRG3 (gamma-aminobutyric acid type A receptor subunit gamma3): biochemical pActivity 6.38
- GABRP (gamma-aminobutyric acid type A receptor subunit pi): biochemical pActivity 6.38
- GABRQ (gamma-aminobutyric acid type A receptor subunit theta): biochemical pActivity 6.38
